# protein-RNA sequence-specific adaptor activity

Organism: Caenorhabditis elegans
Source: Gene Ontology annotations
Aspect: molecular function
Evidence codes: IBA biological aspect of ancestor

A protein adaptor activity characterized by the capacity to selectively recognize and interact with RNA molecules in a sequence-specific manner. Entities possessing this activity typically exhibit discerning binding preferences for specific nucleotide sequences within RNA molecules, enabling the identification and engagement of distinct RNA motifs or structural elements. This function is integral to various biological processes, including RNA processing, transport, and regulatory mechanisms, contributing to the specificity and precision of cellular RNA-related activities.

Genes annotated directly: enables, IBA (18):
- C35D6.4 (C3H1-type domain-containing protein)
- ccch-1 (C3H1-type domain-containing protein)
- ccch-2 (C3H1-type domain-containing protein)
- ccch-5 (C3H1-type domain-containing protein)
- dct-13 (C3H1-type domain-containing protein)
- F38C2.7 (C3H1-type domain-containing protein)
- gla-3 (C3H1-type domain-containing protein)
- mex-1 (C3H1-type domain-containing protein)
- mex-5 (Zinc finger protein mex-5)
- mex-6 (Zinc finger protein mex-6)
- moe-3 (CCCH-type zinc finger protein moe-3)
- oma-1 (CCCH-type zinc finger protein oma-1)
- oma-2 (CCCH-type zinc finger protein oma-2)
- pie-1 (Pharynx and intestine in excess protein 1)
- pos-1 (RNA-binding protein pos-1)
- Y116A8C.19 (C3H1-type domain-containing protein)
- Y116A8C.20 (C3H1-type domain-containing protein)
- Y60A9.3 (C3H1-type domain-containing protein)

Identifier: GO:0160134
Parent terms: is a protein-RNA adaptor activity
